Organism: Homo sapiens
Source: Enrichr library PFOCR Pathways 2023
Set type: genes read from a pathway figure of a published paper
Resource: https://pfocr.wikipathways.org/

Genes (15):
BRIP1, CHEK2, XRCC4, ATM, CHEK1, SSB, RAD50, BARD1, PALB2, BRCA1, MRE11, FANCD2, ATR, BRCA2, RAD51

Set: PMC8066561 F1
Study: PMC8066561
